Transcription factor: ZNF138 (zinc finger protein 138)
Species: Homo sapiens
Database: ChEA3 tissue library, hematopoietic
Content: genes co-expressed with the factor in samples of this tissue

Co-expressed genes (300):
OR5AN1, OR10AD1, MRPS16P1, SYS1-DBNDD2, RNF146, RP11-178D12.2, CRP, SETP15, AC074121.4, CTD-2576D5.2, ZNF439, RP11-340I6.4, IGHVII-51-2, OR7E86P, MTCYBP2, NAA40, NDUFA8P1, PARS2, OR2B2, RSL24D1P2, CTB-179I1.1, RP11-600G3.1, SSTR4, RP11-284B18.3, RP11-589M4.4,
CUL4B, UGT2B26P, ZKSCAN4, BNIP3P41, CH17-124M20.1, MTND1P6, CEP89, AC006499.6, SEPTIN14P21, CADPS2, CTD-2089O24.2, MTND4P32, KIR2DL4, U91328.2, MAGEF1, AF196972.3, ZBTB49, RP11-688H10.1, RP5-988G15.1, MS4A8, RP11-1113L8.7, RP11-502F1.2, RAB9AP4, SALL4P2, CTD-2583A14.11,
CRAT, NANOGP6, GALT, OR7E122P, H2AZP3, OR7E129P, COBL, PDE4DIPP4, IGHV3OR16-11, RP11-673D15.7, AC092570.1, RP11-277P12.6, AC019181.3, AC083862.6, RFFL, RP11-583F24.4, NF1P6, RP11-353N4.5, VSTM5, MTATP6P25, OSTCP2, UNC119B, TECPR2, ZNF334, GPR65,
AGPS, USP13, TWNK, POLR3C, ZDHHC20P4, NCOR1P1, C22orf39, RP13-672B3.2, RECQL, ZBTB42, AC107982.4, RPS10P3, SNRPGP11, C19orf12, CTC-303L1.1, ARAP2, MSTO2P, RP11-566F5.2, AK9, RP11-365F18.6, NPM1P37, HMGN2P8, TRIML1, RP11-497H16.8, RP11-797J4.1,
RP11-130N24.2, ACTR10, ZNF257, NUTF2P3, ARPC3P5, HIGD1AP18, NGFR, NAP1L3, FOXM1, RP4-633I8.3, AP000568.2, ZNF148, RBISP2, SRSF3, COX7CP1, WDR55, SNX19P1, NCOR1P3, LMF1, RPSAP18, PPID, RPL7AP38, CTD-3057O21.1, OR1B1, IGFL1,
UBA52P3, TMED11P, VASH2, PPP1R12A, RAB5A, DHX29, CNOT11, HNRNPA1P30, AC010733.5, RP11-38C17.1, GOLGA6L9, RP11-415I12.1, STX7, ZNF726, PUS10, ZNF318, GLT8D2, VN1R82P, DCDC2B, IRGC, BIRC6, ERV3-1, OR7A19P, COX16, SEPTIN14P2,
CNTN4, MRFAP1, RP1-206D15.5, FAR2P3, RP11-157L3.6, SIRPG, CKAP2P1, DDX55, DDHD2, SH3BGR, ST13P3, MTERF2, RP11-66N11.6, CAND1, PTPN4, UTP23, ATP6V1H, COP1, SLC35F3, RP11-544A12.5, NFATC2, BNIP3P26, YY2, RGS11, FBXO36P1,
IFNW1, OR7E128P, FANCF, AC092638.1, LMOD2, AC005042.2, GOLGA8UP, VSIG10, EP400P1, LMCD1, SEC22A, RPL26P35, RP11-497H16.5, UBE2O, SLC10A4, ATXN2, OMG, RP11-304F15.5, TMEM50B, DNAH14, RP11-621H8.1, CTD-2282P23.1, SPDYE7P, ZNF446, DHRSX,
FAHD2CP, MTND5P21, SLC22A5, SEPSECS, IPO8, CTD-2017C7.3, TEDDM1, RP11-767C4.1, STX4, AC069213.4, SDHDP1, ORAI3, CEP170P1, MRPS36P3, BORCS7-ASMT, RPL7P52, ODCP, RPS11P6, ZNF585B, AOX3P, HACE1, ATF1, ZNF879, DND1P1, ANOS2P,
NPM1P39, STN1, RP11-403I13.9, KLF17, RP11-264F23.1, RP4-733B9.1, USP9YP21, EIF1P7, ST6GAL2, AIMP1, RP11-151F5.2, AFG3L2P1, CALML5, S1PR2, RPF1, CDH2, AC073325.2, RP11-690G19.4, FAM131B, TSPAN13, DGKZP1, IFIH1, TMEM165, MTND2P32, LRRC74BNL,
OFD1, HMGN2P31, RP11-50D9.1, SNX29, RERG, FAM90A2P, RP11-15E18.5, NRM, ELOCP2, IK, GRPEL1, FMN1, EPG5, RP4-535B20.2, RP11-476C8.2, WASF4P, SUMO2P3, CTD-2275D10.2, CDC42P6, RBBP4P4, LEPROTL1, RP11-362A1.2, RP11-183C12.1, CTD-2015B23.2, RPS2P4,
AC006355.3, OR4F13P, KCTD14, ZNF835, RPL7P26, RPL9P30, MLLT10P1, KRT10, ZG16, FAM217B, NUDCD1, CTD-2224J9.4, STAMBPL1, ETAA1, PNISR, POLK, RP11-325O24.1, CRBN, CPNE1, PMS2P4, SAMM50, ATP5MC1P1, MED12L, GPN1, CYP4F23P
